GO term: intermembrane lipid transfer
Species: Aspergillus nidulans FGSC A4
Database: Gene Ontology annotations
Description: The transport of lipids between membranes in which a lipid molecule is transported through an aqueous phase from the outer leaflet of a donor membrane to the outer leaflet of an acceptor membrane. This process does not require metabolic energy and can be either spontaneous or mediated by lipid transfer proteins (LTPs).
Identifier: GO:0120009
Parent terms: is a lipid transport; is a membrane organization
Child terms with annotated genes: intermembrane phospholipid transfer (2); intermembrane sphingolipid transfer (1)
Aspect: biological process
Evidence codes: IBA biological aspect of ancestor; IEA electronic annotation

Genes annotated directly (2):
- ANIA_05579 (membrane morphogenesis protein VPS13): involved in, IBA; IEA
- ANIA_03147 (GLTP domain-containing protein): involved in, IBA; IEA

Genes annotated directly: involved in, IEA (13):
ANIA_00243, ANIA_00485, ANIA_02877, ANIA_03424, ANIA_03709, ANIA_05169, ANIA_06785, ANIA_06809, ANIA_06853, ANIA_09063, mmm1, sfh5, svf1

Further genes annotated to more specific terms (3):
ANIA_04997, ANIA_10622, npc2
